spinal cord white matter
Mus musculus, Alliance of Genome Resources curated wild-type expression

Identifier: EMAPA:35795
Parent terms: is a white matter; part of spinal cord
Child terms with annotated genes: cuneate fasciculus (1); gracile fasciculus (1); spinal cord dorsal column (4)
Aspect: anatomical structure

Genes expressed here (98):
- Uchl1 (ubiquitin carboxy-terminal hydrolase L1): (TS28, knock-in reporter)
- Tom1l1 (target of myb1-like 1 (chicken)): (TS22, RNA in situ) PMID:27881777; (TS26, RNA in situ) PMID:27881777; 2 more
- Gpr37 (G protein-coupled receptor 37): (TS28, knock-in reporter)
- Aatk (apoptosis-associated tyrosine kinase): (TS28, RNA in situ) PMID:29556912; (TS26, RNA in situ) PMID:29556912
- Fam107a (family with sequence similarity 107, member A): (TS24, immunohistochemistry) PMID:20298674
- Ctnnb1 (catenin beta 1): (TS28, immunohistochemistry) PMID:19741146
- Ptprz1 (protein tyrosine phosphatase receptor type Z, polypeptide 1): (TS23, immunohistochemistry) PMID:23624942
- Slc6a11 (solute carrier family 6 (neurotransmitter transporter, GABA), member 11): (TS21, immunohistochemistry) PMID:24412234; (TS24, immunohistochemistry) PMID:24412234; 2 more
- Adamts4 (ADAM metallopeptidase with thrombospondin type 1 motif 4): (TS28, knock-in reporter)
- Gsk3b (glycogen synthase kinase 3 beta): (TS28, knock-in reporter)
- Emp3 (epithelial membrane protein 3): (TS28, immunohistochemistry) PMID:9204931
- Nes (nestin): (TS22, immunohistochemistry) PMID:11329183; (TS23, immunohistochemistry) PMID:11329183
- Prdx3 (peroxiredoxin 3): (TS21, immunohistochemistry) PMID:25975898
- Mobp (myelin-associated oligodendrocytic basic protein): (TS26, RNA in situ) PMID:9272636; (TS28, RNA in situ) PMID:9272636; 1 more
- Plp1 (proteolipid protein (myelin) 1): (TS26, RNA in situ) PMID:16908628; (TS26, RNA in situ) PMID:9272636; 3 more
- Gabra4 (gamma-aminobutyric acid type A receptor subunit alpha 4): (TS28, knock-in reporter)
- Esrrg (estrogen-related receptor gamma): (TS28, knock-in reporter)
- Fig4 (FIG4 phosphoinositide 5-phosphatase): (TS28, RNA in situ) PMID:22157617
- Gad2 (glutamic acid decarboxylase 2): (TS25, immunohistochemistry) PMID:23044470; (TS21, immunohistochemistry) PMID:23044470; 1 more
- Pag1 (phosphoprotein associated with glycosphingolipid microdomains 1): (TS28, RNA in situ) PMID:21915273
- Sema4d (sema domain, immunoglobulin domain (Ig), transmembrane domain (TM) and short cytoplasmic domain, (semaphorin) 4D): (TS28, immunohistochemistry) PMID:14534257
- Prkaa2 (protein kinase, AMP-activated, alpha 2 catalytic subunit): (TS28, immunohistochemistry) PMID:10098881
- Opalin (oligodendrocytic myelin paranodal and inner loop protein): (TS28, immunohistochemistry) PMID:18490449; (TS28, western) PMID:18490449
- Kcnip3 (Kv channel interacting protein 3, calsenilin): (TS28, RNA in situ) PMID:34296073
- Adgrb2 (adhesion G protein-coupled receptor B2): (TS28, knock-in reporter)
- Baalc (brain and acute leukemia, cytoplasmic): (TS21, immunohistochemistry) PMID:15749074
- Cacna1c (calcium channel, voltage-dependent, L type, alpha 1C subunit): (TS28, knock-in reporter)
- Gad1 (glutamate decarboxylase 1): (TS23, immunohistochemistry) PMID:23044470; (TS21, immunohistochemistry) PMID:23044470; 1 more
- Mbp (myelin basic protein): (TS28, immunohistochemistry) PMID:35210288; (TS28, immunohistochemistry) PMID:18490449; 2 more
- Esrra (estrogen related receptor, alpha): (TS28, knock-in reporter)
- Fut4 (fucosyltransferase 4): (TS23, immunohistochemistry) PMID:23624942
- Fzd8 (frizzled class receptor 8): (TS28, knock-in reporter)
- Lmbr1l (limb region 1 like): (TS28, knock-in reporter)
- Txn2 (thioredoxin 2): (TS22, immunohistochemistry) PMID:25975898; (TS26, immunohistochemistry) PMID:25975898; 1 more
- Fzd1 (frizzled class receptor 1): (TS28, knock-in reporter)
- Sema6c (sema domain, transmembrane domain (TM), and cytoplasmic domain, (semaphorin) 6C): (TS28, knock-in reporter)
- Arhgef4 (Rho guanine nucleotide exchange factor 4): (TS28, RNA in situ) PMID:27881777; (TS26, RNA in situ) PMID:27881777; 2 more
- Sox10 (SRY (sex determining region Y)-box 10): (TS28, knock-in reporter) PMID:12842915
- Fzd10 (frizzled class receptor 10): (TS28, knock-in reporter)
- Slc9a6 (solute carrier family 9 (sodium/hydrogen exchanger), member 6): (TS28, knock-in reporter)
- Cadm4 (cell adhesion molecule 4): (TS28, RNA in situ) PMID:19036974
- Slc32a1 (solute carrier family 32 (GABA vesicular transporter), member 1): (TS21, immunohistochemistry) PMID:23044470; (TS25, immunohistochemistry) PMID:23044470; 1 more
- Fgfr3 (fibroblast growth factor receptor 3): (TS28, RNA in situ) PMID:34296073
- Pcna (proliferating cell nuclear antigen): (TS28, immunohistochemistry) PMID:10891596
- Olig2 (oligodendrocyte transcription factor 2): (TS27, immunohistochemistry) PMID:26242484; (TS28, immunohistochemistry) PMID:26242484; 1 more
- Epha4 (Eph receptor A4): (TS27, immunohistochemistry) PMID:11438928
- Gpr19 (G protein-coupled receptor 19): (TS28, knock-in reporter)
- Tcf7l2 (transcription factor 7 like 2, T cell specific, HMG box): (TS28, immunohistochemistry) PMID:19741146
- Inka2 (inka box actin regulator 2): (TS28, RNA in situ) PMID:34296073; (TS24, RNA in situ) PMID:26292052
- Grk5 (G protein-coupled receptor kinase 5): (TS28, knock-in reporter)
- Celsr2 (cadherin, EGF LAG seven-pass G-type receptor 2): (TS28, knock-in reporter)
- Capn5 (calpain 5): (TS28, knock-in reporter)
- Cspg4 (chondroitin sulfate proteoglycan 4): (TS23, immunohistochemistry) PMID:11329183; (TS24, immunohistochemistry) PMID:11329183; 1 more
- Mcam (melanoma cell adhesion molecule): (TS28, RNA in situ) PMID:25826454; (TS27, RNA in situ) PMID:25826454
- Sema6a (sema domain, transmembrane domain (TM), and cytoplasmic domain, (semaphorin) 6A): (TS24, RNA in situ) PMID:9204478
- Adgre5 (adhesion G protein-coupled receptor E5): (TS28, knock-in reporter)
- Prdx5 (peroxiredoxin 5): (TS24, immunohistochemistry) PMID:25975898; (TS22, immunohistochemistry) PMID:25975898; 1 more
- Mapkapk2 (MAP kinase-activated protein kinase 2): (TS28, knock-in reporter)
- Efemp2 (epidermal growth factor-containing fibulin-like extracellular matrix protein 2): (TS28, knock-in reporter)
- Ptpro (protein tyrosine phosphatase receptor type O): (TS28, knock-in reporter)
- Atp8a1 (ATPase phospholipid transporting 8A1): (TS28, knock-in reporter)
- Sema5a (sema domain, seven thrombospondin repeats (type 1 and type 1-like), transmembrane domain (TM) and short cytoplasmic domain, (semaphorin) 5A): (TS28, knock-in reporter)
- Nefl (neurofilament, light polypeptide): (TS28, immunohistochemistry) PMID:19646951
- Sox9 (SRY (sex determining region Y)-box 9): (TS28, immunohistochemistry) PMID:12842915
- Lats2 (large tumor suppressor 2): (TS28, knock-in reporter)
- Slit1 (slit guidance ligand 1): (TS26, RNA in situ) PMID:19258013
- Efnb3 (ephrin B3): (TS28, RNA in situ) PMID:34296073
- Hspb3 (heat shock protein family B (small) member 3): (TS28, immunohistochemistry) PMID:27567740
- Grik5 (glutamate receptor, ionotropic, kainate 5 (gamma 2)): (TS28, knock-in reporter)
- Ppm1f (protein phosphatase 1F (PP2C domain containing)): (TS28, knock-in reporter)
- Vdac1 (voltage-dependent anion channel 1): (TS28, immunohistochemistry) PMID:19646951
- Slc6a9 (solute carrier family 6 (neurotransmitter transporter, glycine), member 9): (TS28, knock-in reporter)
- Slc40a1 (solute carrier family 40 (iron-regulated transporter), member 1): (TS28, knock-in reporter)
- Mtmr2 (myotubularin related protein 2): (TS28, knock-in reporter)
- Rgs4 (regulator of G-protein signaling 4): (TS28, knock-in reporter)
- Kit (Kit proto-oncogene receptor tyrosine kinase): (TS28, immunohistochemistry) PMID:7541320
- Slc1a3 (solute carrier family 1 (glial high affinity glutamate transporter), member 3): (TS27, RNA in situ) PMID:9364068; (TS28, RNA in situ) PMID:9364068
- Ppm1g (protein phosphatase 1G (formerly 2C), magnesium-dependent, gamma isoform): (TS28, knock-in reporter)
- Mmp9 (matrix metallopeptidase 9): (TS23, RNA in situ) PMID:7493406
- Gfap (glial fibrillary acidic protein): (TS28, immunohistochemistry) PMID:12441294; (TS28, immunohistochemistry) PMID:27881777; 1 more
- Calca (calcitonin/calcitonin-related polypeptide, alpha): (TS28, immunohistochemistry) PMID:26403381; (TS26, immunohistochemistry) PMID:26403381; 3 more
- Adamts5 (ADAM metallopeptidase with thrombospondin type 1 motif 5): (TS28, knock-in reporter)
- Tmem98 (transmembrane protein 98): (TS28, RNA in situ) PMID:30249802; (TS26, RNA in situ) PMID:30249802
- Plekha1 (pleckstrin homology domain containing A1): (TS27, immunohistochemistry) PMID:26242484; (TS26, RNA in situ) PMID:26242484; 3 more
- Apc (APC, WNT signaling pathway regulator): (TS28, immunohistochemistry) PMID:22157617
- Tgfbr1 (transforming growth factor, beta receptor I): (TS28, knock-in reporter)
- Axl (AXL receptor tyrosine kinase): (TS28, knock-in reporter)
- Map2 (microtubule-associated protein 2): (TS23, immunohistochemistry) PMID:35210288
- Zfp488 (zinc finger protein 488): (TS28, RNA in situ) PMID:16908628; (TS26, RNA in situ) PMID:16908628
- Grm3 (glutamate receptor, metabotropic 3): (TS28, knock-in reporter)
- Mmp16 (matrix metallopeptidase 16): (TS28, knock-in reporter)
- Slc6a1 (solute carrier family 6 (neurotransmitter transporter, GABA), member 1): (TS21, immunohistochemistry) PMID:24412234; (TS23, immunohistochemistry) PMID:24412234
- Prkag1 (protein kinase, AMP-activated, gamma 1 non-catalytic subunit): (TS28, immunohistochemistry) PMID:10098881
- Acvrl1 (activin A receptor, type II-like 1): (TS28, knock-in reporter)
- Psap (prosaposin): (TS28, RNA in situ) PMID:7992842
- Gpr37l1 (G protein-coupled receptor 37-like 1): (TS28, RNA in situ) PMID:27881777
- Reln (reelin): (TS21, RNA in situ) PMID:19258013
- Adipor2 (adiponectin receptor 2): (TS28, knock-in reporter)

Further genes annotated to more specific terms (4):
- Rora (RAR-related orphan receptor alpha)
- Synm (synemin, intermediate filament protein)
- Ostf1 (osteoclast stimulating factor 1)
- Prkcg (protein kinase C, gamma)
